Organism: Rattus norvegicus
Source: Alliance of Genome Resources disease annotations
Evidence codes: IEA electronic annotation

Associated genes (2):
- Pth (parathyroid hormone): marker via orthology, IEA based on PTH (Hsa)
- Vdr (vitamin D receptor): implicated via orthology, IEA based on VDR (Hsa)

Further genes annotated to more specific terms (52):
Abcg2 Aldh1a2 Arvcf Casr Ccnd1 Cdc73 Chrd Crkl Dgcr8 Dicer1 Dvl1 Ednra Eng Ess2 Fgf8 Foxn1 Gata3 Gcm2 Hira Hoxa3 Kat6a Kl Mapk1 Med15 Men1
Mir30e Mrpl15 Mrpl40 mt-Atp6 Myc Ndst1 Pi4ka Pin1 Plxnd1 Prickle1 Prodh1 Ptger2 Ptgs2 Slc25a1 Snap29 Tango2 Tbce Tbx1 Tgfbr2 Tnfrsf11b Trappc10 Trmt2a Trpv6 Txnrd2 Ufd1
Vegfa Zfp366

Disease: parathyroid gland disease
An endocrine system disease that is located in the parathyroid gland.
Identifier: DOID:11201
Synonyms: disease of parathyroid glands; Parathyroid Disease; parathyroid diseases; Parathyroid Disorder; parathyroid disorders
Parent terms: is a endocrine system disease
Child terms with annotated genes: hypoparathyroidism (39); hyperparathyroidism (17); Parathyroid Neoplasms (2)
